Organism: Homo sapiens
Source: LncTarD

Positively regulated targets (8):
- SRSF7 (serine and arginine rich splicing factor 7): Oral squamous cell carcinoma, interact with protein, cell proliferation(+);apoptosis process(-); PMID 33842552
- HNRNPU (heterogeneous nuclear ribonucleoprotein U): Esophagus squamous cell carcinoma, interact with protein, apoptosis process(-);cell proliferation(+);; PMID 31495606
- Vimentin: Breast cancer, cell proliferation(+);cell invasion(+);epithelial to mesenchymal transition(+); PMID 31104011
- PIM1 (Pim-1 proto-oncogene, serine/threonine kinase): Oral squamous cell carcinoma, cell proliferation(+);apoptosis process(-); PMID 33842552
- E2F1 (E2F transcription factor 1): Esophagus squamous cell carcinoma, interact with protein, apoptosis process(-);cell proliferation(+);; PMID 31495606
- MMP9 (matrix metallopeptidase 9): Breast cancer, cell proliferation(+);cell invasion(+);epithelial to mesenchymal transition(+); PMID 31104011
- MMP2 (matrix metallopeptidase 2): Breast cancer, cell proliferation(+);cell invasion(+);epithelial to mesenchymal transition(+); PMID 31104011
- ROCK1 (Rho associated coiled-coil containing protein kinase 1): Prostate cancer, cell invasion(+);cell migration(+); PMID 31210296

Negatively regulated targets (6):
- CDKN2A (cyclin dependent kinase inhibitor 2A): Breast cancer, transcriptional regulation, cell cycle phase transition (G1/S)(+); PMID 26927017
- E-cadherin: Breast cancer, cell proliferation(+);cell invasion(+);epithelial to mesenchymal transition(+); PMID 31104011
- SRSF2 (serine and arginine rich splicing factor 2): Ovarian cancer, interact with protein, chemosensitivity(+); PMID 30375398
- CDKN2C (cyclin dependent kinase inhibitor 2C): Osteosarcoma, cell proliferation(+); PMID 28011477
- BCL2 (BCL2 apoptosis regulator): Non-small cell lung cancer, apoptosis process(+);cell proliferation(-);prognosis(+); PMID 25719249
- TP53 (tumor protein p53): Ovarian cancer, chemosensitivity(+); PMID 30375398

Regulator (lncRNA or gene): PANDAR (promoter of CDKN1A antisense DNA damage activated RNA)
